# Intestinal Diseases

Organism: Homo sapiens
Source: Comparative Toxicogenomics Database

Marker or mechanism genes (6):
- MYO5B (myosin VB): PMID 18724368
- NOS2 (nitric oxide synthase 2): PMID 11713966
- SGO1 (shugoshin 1): PMID 25282101
- DDIT3 (DNA damage inducible transcript 3): PMID 20668000
- SAMD9 (sterile alpha motif domain containing 9): PMID 27182967
- PPIF (peptidylprolyl isomerase F): PMID 20668000

Identifier: MESH:D007410
